# ZNF471 (zinc finger protein 471)

Organism: Homo sapiens
Source: ChEA3 tissue library, breast
Content: genes co-expressed with the factor in samples of this tissue

Co-expressed genes (300):
FAM228B, MTRFR, FBXO15, ADAM32, EPPIN, INTU, PGM5P2, SLFN12L, CCDC144A, TMEM212, ASTN2, CYP3A5, FGF13, CFAP69, MIPOL1, ZSCAN30, CCDC90B, FCRL5, KIAA1328, EFCAB3, RP11-536C10.3, KPNA5, MAB21L3, NOPCHAP1, CCDC169,
RPAP2, STK33, HTN1, MYLK3, SULT1B1, FAM241A, CCDC122, TCAF2, WDPCP, PCDHA4, ASB3, ANKRD36BP2, ATP9B, ATP10B, FRK, ZNF670-ZNF695, ERVW-1, CAPS2, GLIPR1L2, KLRD1, ORC4, FSIP2, ODF2L, LCLAT1, AP002962.1,
TMEM182, RP11-749H20.3, TBC1D32, CYP46A1, CYB5R4, TOGARAM2, SPINK9, BLOC1S6, TPH2, UNC80, AL023806.1, GADL1, RP11-153M7.3, PARP15, ALG11, CDKL5, ZNF519, CCDC30, HTN3, CCDC125, TMEM45A, SPTLC3, ABCC9, AC008072.1, EYS,
SLC38A6, TFPI, IGFL4, ADAMTSL3, ZC3H11D, KCNV1, TMC2, RP11-526A4.1, WTIP, C4orf36, LDHAL6CP, EFCAB6, GSG1, RP11-484L7.2, AKR1B15, TTC34, TEX35, CLN5, SHISA9, ZNF493, STK3, MCF2L2, RP11-455G16.1, ATXN3, GALR1,
USP33, ACOT11, TPRXL, ANKRD20A19P, PLEKHA5, RP11-47I22.4, RDH16, INO80C, AC073333.1, RASEF, APOL4, HLA-DQA1, OPHN1, LINC00680, XRCC2, RP11-74M13.4, BCO2, GYG2P1, TCTN1, SCART1, ROCK1P1, PGBD2, CYB5R5, CTD-2311M21.2, NEDD4,
CECR7, EPB41L4A, CRYBB2P1, ARHGAP15, GNRHR2, CDC27P1, TIGD1, DYNAP, SPP2, B4GALNT2, C4BPB, PPP5D1P, REXO1L1P, MOSPD2, IQCF3, ACSM2A, KIR3DX1, GRAMD4P3, RP5-1000K24.2, AC009060.1, ZNF445, MORC4, CACNB4, ZKSCAN3, ZNF562,
ZNF280D, ZNF37A, HHLA1, PCSK5, CT476828.20, L2HGDH, CSPG4P12, PATE4, AC007326.1, XKR9, HERC2P8, DPY19L2P2, DNAH6, CCDC171, HERC2P5, ADCY2, ABCA9, AF111168.1, SCD5, CIBAR2, LINC02898, CCDC144BP, PEAK1, PPIP5K2, UGGT2,
DELEC1, MRPS5, ZNF429, ANKRD20A3P, RP11-169L17.3, ZNF480, REL, PACRGL, OLA1P3, POTEC, CMSS1, RP11-10O17.1, SLC4A5, EFCAB12, POLR1HASP, SHPRH, ZNF506, LECT2, WFDC11, AC109486.1, AC004813.1, CDC27P3, UGT2A1, MYOM3, FGGY,
LRTM3, COL28A1, TBC1D8B, AL136097.1, RP11-574M7.1, SLC9A4, CCT6B, TMEM236, SZT2, C1QTNF9, UGT8, FYB2, FOXD4L5, TEX9, RP11-308D16.2, SERTAD4BP, MTO1, FAM47E, KLHL33, NPAP1, AC009299.4, EFHC1, CFAP92, CSTPP1, AC008565.1,
HERC2P4, CTCFL, ACBD7, FBXL2, HTRA4, ARHGAP22, AC079753.4, ASPA, PUS7L, CASP10, FAM169BP, SULT1C5P, CYSLTR1, KATNAL2, AC017081.1, AC017081.3, RP1-274L7.4, CSMD1, ZNF667, ZNF37BP, CA5A, NAV3, UTS2B, CDH8, RGR,
RP11-111M22.2, RP11-726G1.1, SCRN3, SRD5A1, GSTO2, ARHGAP28, ZNF440, REDIC1, AL354822.1, OR7E94P, RILPL2, ZNF829, RPS6KA5, DNAAF4, ALPK1, ALG9, SPATA6L, KIAA2012, PATE2, UNC13C, AL023875.1, POU6F2, ABHD12B, TRMT9B, CORIN,
HELB, ACSM2B, ZNF383, ZNF780A, RP11-453N18.1, AC008810.1, AL135745.1, MED9, EPS15P1, ZNF154, FAM106A, ZNF793, HLA-L, NDP, DDHD1, ZNF225, CHST6, LRRK1, SHC4, KCNMB1, DCDC1, DNAH11, ACSF3, ARL10, CHRNA7
